# MYOG (myogenin)

Organism: Homo sapiens
Source: ChEA3 tissue library, upper GI
Content: genes co-expressed with the factor in samples of this tissue

Co-expressed genes (300):
RP11-93O17.2, SYT14, RIC8B, AC006509.7, SLC3A1, FADS3, SHOX, SLC2A4, PCDHB1, PPARA, ZNF26, OSBPL6, MIXL1, ME2, PCNX2, PLEKHA3, SLC60A2P1, ZNF268, MIA2, NR6A1, TPH1, GPM6A, TTC39C, ADAM17, PPM1N,
RP11-179A10.2, PLD5, WIPF3, GCNT4, SCIN, PCDHGA10, SDC3, TRIM41, NTNG1, DCD, LCMT2, SLC30A7, ARID3A, SRGAP1, RP11-617J18.1, SLC13A5, CDIN1, GTF2IP13, RP11-484L7.1, BICC1, GRIN2A, RP11-290O12.1, PRCP, OR9Q1, SPATA17,
SCYL3, ARHGEF26, SPATA4, TRABD2A, RP5-994D16.11, PRRG3, ZBTB20, RIT1, SIX3, ZNF70, WDR43, RP11-229P13.2, PLCE1, MSR1, RP11-628J14.1, GBP1P1, CTD-2299E8.1, AVL9, SLX4IP, TTC19, NABP1, RP11-354K4.1, HMGN1P14, GIGYF1, USP8,
CCNI2, APOOL, TMEM106B, EYA1, ZNF280B, GABBR2, ZNF397, HS3ST1, RDH11, PTEN, USF1, FGF8, SINHCAFP3, ATAD3C, SULT1A1, RP11-154D6.2, CACNA1A, RP11-694O4.1, RP5-928E24.4, ZNHIT1, SENP5, ZNF426, PARD6B, PLA2G4C, HEPACAM,
KAT7, CADPS, AC000367.1, KLLN, CPEB1, RP11-325O24.5, RPSAP48, CARD8, SRSF6, MIMS1, UBE2W, SLITRK2, RP11-38O23.4, CTD-2062F14.2, NMD3, COX7B, ANKRD1, LRTM1, HTATSF1P1, BAP1, GSTM3, CRB1, KLHL34, UGT2B11, ZNF414,
NPM1P40, MAFF, GJD2, RP11-480O10.2, MMAB, MACC1, RNASEH2B, IREB2, AC008810.1, AL135745.1, GMFB, FAM107A, UBXN6, BMPR1B, RIC3, ADH6, TNRC6B, RP11-24B13.2, RP11-217O12.1, SOCS2, NKX3-1, L2HGDH, CAMK2B, MIX23, FGF12,
RP13-93L13.2, PGBD4, NOG, SENP7, TIMM50, RPGRIP1, ZNF7, GDPGP1, LMOD3, TULP4, BTN3A2, DPP6, FOXP1, RPS3AP46, CHMP3, ESRRB, HS3ST3B1, EEF1A1P31, KCNJ3, B3GAT2, BZW1, TFDP2, CDH6, ZNF688, ZNF100,
BROX, TTC39B, ZNF83, SEZ6, MTHFD2P1, YIPF4, CNNM2, TMTC3, PLA2R1, RP11-113I24.1, AC109486.1, BTBD7P1, CNKSR2, RBM22P2, MAEA, FBXL18, RP11-334E6.2, CHST12, NEUROD2, ATP5F1A, DPPA4, PDGFA, RPS14P4, SRGAP2B, UBE2D4,
CHST5, MTO1, KANK1, RNF152, ZNF302, BCDIN3D, PIAS2, BTBD9, PDK1, MAST4, SLC24A2, DCUN1D3, HSPA4, HNRNPA1P54, APOBEC3D, GPR85, SLITRK4, LMO3, ZSWIM1, RGS12, PSMB9, FBXO33, LYPD4, CPB1, ASB8,
RAD54L2, PCDHA5, CA14, MLLT3, CNTLN, RP11-22C8.1, SPG7, TNFRSF13C, IRF2BPL, KIAA1210, RP3-455H14.1, REX1BD, SCAND2P, EMX2, UBTFL9, IL5RA, PAX5, ITGAX, NCALD, USP28, FAM124A, KPNB1, GPR35, RP11-358L22.2, SENP2,
CD47, RP4-569D19.5, PRRT2, ZNF557, SOX11, RP11-536C10.14, SHH, EFR3B, AC008914.1, LLNLF-187D8.1, TMEM144, RAD52, RGS16, LRRC69, NAALADL2, RAPGEF4, DSEL, RPS26P8, SLC25A48, PPM1K, GTF2H5, PAN3, WNT3, PTGIR, ERBB3,
MTND1P23, AC004386.4, ZNF121, CTC-340A15.1, CDC42SE1, ERCC4, RAD51C, ARID5B, MRPL40P1, MRPS23, DBN1, MARCHF6, TRBVB, HSPE1P16, MED19, ORC6, PA2G4P1, LYRM1, AC004057.1, ANK3, H4C15, EML6, RNF122, RP13-643D4.1, LIPH
